Set: estrogen excess
Species: Homo sapiens
Database: Harmonizome dataset DISEASES Text-mining Gene-Disease Association Evidence Scores
Set type: disease
Association: gene-disease associations from automated text-mining of biomedical literature
Measurement: association by text-mining

Genes (47):
CGRRF1 TMOD3 CYP19A1 ESR1 SULT1E1 GNRH1 SHBG LARGE2 PRL SRD5A1 NMB PTEN SLURP1 SERPINA7 CUTA SET TRH STK11 ESR2 TP53 IGF1 UBR5 UBC RPS27A ARID1A
SULT2A1 UBB GPER1 NR5A1 MN1 DYRK1A BRCA2 INHA INS FSHR HSD17B1P1 FOXL2 PCNA NR0B1 KRT7 CSH1 POMC CDKN2A HRH2 CSH2 FASLG GAL
